Compound: 1-Naphthylpiperazine
Species: Homo sapiens
Database: DSigDB
Evidence: PubChem bioassay activity

Targets (11):
- CYP1A2 (cytochrome P450 family 1 subfamily A member 2)
- CYP2D6 (cytochrome P450 family 2 subfamily D member 6 (gene/pseudogene)): Potency 15.8489 uM
- EHMT2 (euchromatic histone lysine methyltransferase 2): Potency 16.8336 uM
- HTR1A (5-hydroxytryptamine receptor 1A)
- HTR1B (5-hydroxytryptamine receptor 1B)
- HTR1D (5-hydroxytryptamine receptor 1D)
- HTR1E (5-hydroxytryptamine receptor 1E)
- HTR1F (5-hydroxytryptamine receptor 1F)
- HTR2B (5-hydroxytryptamine receptor 2B)
- HTR7 (5-hydroxytryptamine receptor 7)
- TDP1 (tyrosyl-DNA phosphodiesterase 1): Potency 18.3564 uM
